Set: skeletal muscle thin filament assembly
Species: Danio rerio
Database: FishEnrichr library Phenotype GeneRIF
Set type: genes linked to the term through PubMed papers that mention both

Genes (15):
myo18aa, smyhc1, ttn.2, hsp90aa1.1, naca, mef2ab, tmod4, mef2b, mef2d, mef2aa, mef2cb, tnnt3b, tnnt2c, mef2ca, tnnt3a
